Set: PMC4197858 F2
Species: Homo sapiens
Database: Enrichr library PFOCR Pathways 2023
Study: PMC4197858
Set type: genes read from a pathway figure of a published paper
Resource: https://pfocr.wikipathways.org/

Genes (9):
- G6PD (glucose-6-phosphate dehydrogenase)
- G6PDX
- PFKFB3 (6-phosphofructo-2-kinase/fructose-2,6-biphosphatase 3)
- RPE (ribulose-5-phosphate-3-epimerase)
- RPIA (ribose 5-phosphate isomerase A)
- SMS (spermine synthase)
- SMS-PS
- SRM (spermidine synthase)
- TKT (transketolase)
